Organism: Homo sapiens
Source: miEAA, NPInter mature

microRNAs (12):
- hsa-miR-1251-5p
- hsa-miR-422a
- hsa-miR-378f
- hsa-miR-378c
- hsa-miR-378d
- hsa-miR-378a-5p
- hsa-miR-378b
- hsa-miR-330-3p
- hsa-miR-326
- hsa-miR-378h
- hsa-miR-378i
- hsa-miR-378e

microRNA set: SDCBP2-AS1
